Organism: Mus musculus
Source: miEAA, miRTarBase mature

microRNAs (2):
mmu-miR-340-5p, mmu-miR-5101

microRNA set: Hnrnpa0
